# WP455 GPCRs Class A Rhodopsin like

Organism: Homo sapiens
Source: miEAA, miRWalk Pathways mature

microRNAs (43):
hsa-let-7a-5p, hsa-let-7d, hsa-let-7d-5p, hsa-miR-1-3p, hsa-miR-106b-5p, hsa-miR-107, hsa-miR-10a-5p, hsa-miR-10b-5p, hsa-miR-124-3p, hsa-miR-128-3p, hsa-miR-142-3p, hsa-miR-146a-5p, hsa-miR-148a-3p, hsa-miR-148b-3p, hsa-miR-150-5p, hsa-miR-155-5p, hsa-miR-16-5p, hsa-miR-17-3p, hsa-miR-181a-5p, hsa-miR-183-5p, hsa-miR-192-5p, hsa-miR-196b-5p, hsa-miR-200c-3p, hsa-miR-203a-3p, hsa-miR-21-5p,
hsa-miR-215-5p, hsa-miR-22-3p, hsa-miR-224-5p, hsa-miR-26b-5p, hsa-miR-27b-3p, hsa-miR-296-3p, hsa-miR-320a-3p, hsa-miR-335-5p, hsa-miR-484, hsa-miR-504-5p, hsa-miR-7-5p, hsa-miR-744-5p, hsa-miR-802, hsa-miR-877-3p, hsa-miR-877-5p, hsa-miR-96-5p, hsa-miR-98-5p, hsa-miR-99a-5p
